# Maculopapular exanthema

Organism: Homo sapiens
Source: Human Phenotype Ontology gene annotations

A skin rash that is characterized by diffuse cutaneous erythema with areas of skin elevation. It may evolve to vesicles or papules as part of a more severe clinical entity. Different degrees of angioedema with involvement of subcutaneous tissue may also appear.

Genes with this phenotype in their diseases (21):
- ANK1 (ankyrin 1): Hereditary spherocytosis (ORPHA:822, occasional)
- SPTB (spectrin beta, erythrocytic): Hereditary spherocytosis (ORPHA:822, occasional)
- HLA-DRB1 (major histocompatibility complex, class II, DR beta 1): Sarcoidosis (ORPHA:797, occasional)
- BTNL2 (butyrophilin like 2): Sarcoidosis (ORPHA:797, occasional)
- ZNFX1 (zinc finger NFX1-type containing 1): immunodeficiency 91 and hyperinflammation (OMIM:619644, 1/4)
- RUNX1 (RUNX family transcription factor 1): Aggressive systemic mastocytosis (ORPHA:98850, occasional)
- TET2 (tet methylcytosine dioxygenase 2): Aggressive systemic mastocytosis (ORPHA:98850, occasional)
- PRF1 (perforin 1): Familial hemophagocytic lymphohistiocytosis (ORPHA:540, occasional)
- EPB42 (erythrocyte membrane protein band 4.2): Hereditary spherocytosis (ORPHA:822, occasional)
- KIT (KIT proto-oncogene, receptor tyrosine kinase): Cutaneous mastocytoma (ORPHA:79455, frequent)
- UNC13D (unc-13 homolog D): Familial hemophagocytic lymphohistiocytosis (ORPHA:540, occasional)
- TNFRSF1A (TNF receptor superfamily member 1A): TNF receptor 1-associated periodic fever syndrome (OMIM:142680, 41/158)
- IKBKG (inhibitor of nuclear factor kappa B kinase regulatory subunit gamma): incontinentia pigmenti (OMIM:308300, 1/11)
- ASXL1 (ASXL transcriptional regulator 1): Aggressive systemic mastocytosis (ORPHA:98850, occasional)
- STX11 (syntaxin 11): Familial hemophagocytic lymphohistiocytosis (ORPHA:540, occasional)
- SLC4A1 (solute carrier family 4 member 1 (Diego blood group)): Hereditary spherocytosis (ORPHA:822, occasional)
- CBL (Cbl proto-oncogene): Aggressive systemic mastocytosis (ORPHA:98850, occasional)
- NLRP3 (NLR family pyrin domain containing 3): Muckle-Wells syndrome (OMIM:191900, 5/5)
- STXBP2 (syntaxin binding protein 2): Familial hemophagocytic lymphohistiocytosis (ORPHA:540, occasional)
- SPTA1 (spectrin alpha, erythrocytic 1): Hereditary spherocytosis (ORPHA:822, occasional)
- SRSF2 (serine and arginine rich splicing factor 2): Aggressive systemic mastocytosis (ORPHA:98850, occasional)

Identifier: HP:0040186
Parent terms: is a Exanthem
